Organism: Drosophila melanogaster
Source: FlyBase gene groups

Ferroxidases (FOXS) (6):
Fer1HCH, Mco3, Fer3HCH, Mco1, fh, Mco4

Metal ion oxidoreductases, nad or nadp as acceptor (OXRMINAD) (1):
- CG14882 (uncharacterized protein)

Cytochromes b561 (CYB561) (8):
CG10337, CG13078, CG1275, CG8399, CG13077, nemy, CG10165, CG3592

Gene group: Metal ion oxidoreductases (OXRMI)
Identifier: FBgg0001029
Parent terms: subgroup of Oxidoreductases (OXR)
Child terms with annotated genes: Ferroxidases (FOXS) (6); Metal ion oxidoreductases, nad or nadp as acceptor (OXRMINAD) (1); Cytochromes b561 (CYB561) (8)
